Organism: Homo sapiens
Source: ChEA3 tissue library, lymphatic
Content: genes co-expressed with the factor in samples of this tissue

Co-expressed genes (300):
RP11-274B21.13, GTF2IP12, HLA-L, LINC01347, DET1, CSNK1G1, LASP1NB, DCP1A, ZNF761, EAF1, ZNF345, KIF27, ZRANB1, THUMPD3, ZFP90, ZC3H6, RPL23AP1, FER1L5, PARGP1, CCDC150P1, KCNJ13, R3HDM2, ERCC4, FBXO24, TPTE2P2,
TAF1, ZNF383, POLR1HASP, PARG, BMS1P4, TRGV2, RCAN3, WHAMMP3, RP11-177B4.1, PDXDC2P, ZNF765, ZNF550, EIF4ENIF1, MATN1, TRIM17, RPL23AP53, CCDC200, ANKRD20A5P, RP11-15H20.8, CCDC180, ZNF525, BMS1, LINC00680, SUGT1P3, RP11-1277A3.2,
LRRC8B, LRRC37BP1, AC007875.2, RP11-495P10.10, RP1-283E3.4, GTF2IP7, PPP1R2, NBPF1, ANKRD18CP, MRPS31P5, SLC25A51, ZNF718, RP11-611O2.3, RP11-128B16.5, CD99P1, PPFIA1, ZNF518A, SRP54-AS1, RP11-574E24.3, HCG22, TMEM191C, RP11-505K9.4, RP11-353N4.5, AC009120.3, RP11-84A14.6,
RP11-382B18.5, ERVK3-1, CREB1, ZNF605, MRPL35P3, ALG1L2, CSPG4P10, STRIP1, AF011889.5, CASP8AP2, PFN1P4, CTD-2666L21.1, ZC3H10, CCDC192, LINC00674, SUGT1P2, RNY4P13, RP11-458D21.5, ARMH4, USP3, TPTE, GFOD3P, MRPS31P4, RP11-402G3.5, GNRHR,
RP11-453E17.3, AC004381.8, RP11-295P9.13, OBI1, TRGV1, SMURF2P1, RP3-465N24.5, PIGBOS1, RPL23AP87, STPG4, GPR79P, RP11-894J14.5, TRPC5OS, PDZK1P1, WASHC2EP, ZNF154, AC093642.5, RPL23AP34, TIMM23B, RP11-402G3.3, C16orf82, AC005779.2, BMS1P2, CXorf51B, HEATR4,
SLC71A3P, INCA1, ERICH6, UBE2Q2P1, RP11-343C2.7, PPP1R2P1, AC010547.9, VPS11, RP5-937E21.8, BMS1P7, DNAAF4, CTD-2547E10.6, RP11-27I1.4, FUT4, XX-FW81066F1.2, RP11-111F5.5, RBBP4P2, TTBK2, PPP1R2B, HSFY2, RP11-274B21.2, TSSK1B, H2BC1, GANC, AC016582.2,
ZBTB45P1, RP11-407P15.1, RFX4, ESRRAP2, CST13P, RP11-50E11.2, RP3-511B24.5, CTD-2313N18.7, ALX3, ACYP2, SCAMP1, TUBA3C, STK4, HCG27, PDPK2P, DEFB109D, FBXW8, CH17-472G23.2, PFN1P3, AC096579.13, GS1-259H13.13, CDIPTOSP, C10orf143, RP11-141C7.2, MICE,
LA16C-306E5.2, RP11-646I6.3, CATSPERZ, RNASE11, SUGT1P1, RP11-123K3.4, ADAM7, RP11-43F13.1, DEFB109B, CCDC196, RP13-33H18.1, TUBA3E, CSPG4P11, BRD3OS, RP11-23J9.6, C2orf92, ENPP7P1, RP11-504P24.3, CSPG4P5, RPS21P4, RP11-23J9.7, SERGEF, RP11-303G3.6, RP11-6B6.3, RP11-690I21.3,
RP11-763B22.3, RP11-262H14.11, ATE1OSP, SDHAP1, AC010980.2, WDR89, OR5BK1P, RP11-252A24.2, RP1-172N19.1, LRRC7, INHCAP, NUPR2, PFN1P8, NR2E3, AC068279.3, INSL6, NBPF5P, XXBAC-BPG32J3.20, RP11-55J15.2, CEP164P1, RP11-206L10.8, RP11-885B4.2, AC008132.13, OR2C3, CCDC179,
SMIM2, RP1-302G2.5, UBE2Q2P16, SPOPL, WEE2, PFN1P6, GPATCH2L, FAM238A, PGBD4P3, TDH, MIPEPP3, ARHGEF38, SHISA6, PCBP2P1, RP11-795F19.5, RP11-58E21.1, RP11-384K6.6, KIZ, ADAM20P1, TEX21P, RP11-369J21.13, GLUD1P2, XX-CR54.1, SLC30A5, FAM236A,
RP11-113D6.10, ERVMER34-1, CH17-478G19.2, GAPDHS, ZNF705EP, TMEM260, AC092835.2, PSPC1P1, CCDC148, RP11-249L12.1, FIGNL2, CERS6, RP11-343C2.9, RRN3P2, PAIP2, RP11-1223D19.1, NKAPP1, RP11-574K11.31, FDPSP7, RIOX1, FAM53C, CALCB, ZNF813, CCDC197, RP11-392E22.5,
BCLAF3, TRIM26BP, AC130709.1, CTB-161M19.2, PKD1L3, RP3-461F17.3, RP13-210D15.9, RP11-1023L17.1, AC000095.12, RP4-614O4.11, RP11-73B2.6, ST3GAL1P1, SVIL2P, TMC3, UBE2Q2P2, HERC2P4, RP11-104G3.2, GS1-600G8.4, TSTD3P, ZNF778, RBM4B, AGAP5, WASHC2FP, FGF11, RP11-322N21.2

Transcription factor: TMF1 (TATA element modulatory factor 1)
